# protein localization to cytoplasmic microtubule plus-end

Organism: Gallus gallus
Source: Gene Ontology annotations
Aspect: biological process
Evidence codes: IEA electronic annotation

A process in which a protein is transported to, or maintained in, a location at a cytoplasmic microtubule plus-end.

Genes annotated directly (1):
- ABL1 (ABL proto-oncogene 1, non-receptor tyrosine kinase): involved in, IEA

Identifier: GO:1904518
Synonyms: protein localisation in cytoplasmic microtubule plus-end; protein localisation to cytoplasmic microtubule plus-end; protein localization in cytoplasmic microtubule plus-end
Parent terms: is a protein localization to microtubule plus-end; is a protein localization to cytoplasmic microtubule
